Organism: Danio rerio
Source: FishEnrichr library GO Biological Process 2018
Set type: genes annotated to a Gene Ontology biological process

Genes (24):
- aclya (ATP citrate lyase a)
- aclyb (ATP citrate lyase b)
- acsm3 (acyl-CoA synthetase medium chain family member 3)
- cbr4 (carbonyl reductase 4)
- cnr1 (cannabinoid receptor 1)
- cyp11a1.2 (cytochrome P450 family 11 subfamily A member 1, tandem duplicate 2)
- dolpp1 (dolichyldiphosphatase 1)
- fdx1b (ferredoxin 1b)
- fitm1 (fat storage inducing transmembrane protein 1)
- fitm2 (fat storage inducing transmembrane protein 2)
- gnpat (glyceronephosphate O-acyltransferase)
- gpam (glycerol-3-phosphate acyltransferase, mitochondrial)
- gpat2 (glycerol-3-phosphate acyltransferase 2, mitochondrial)
- hmgcra (3-hydroxy-3-methylglutaryl-CoA reductase a)
- hmgcrb (3-hydroxy-3-methylglutaryl-CoA reductase b)
- hsd17b3 (hydroxysteroid 17-beta dehydrogenase 3)
- hsd3b1 (hydroxy-delta-5-steroid dehydrogenase, 3 beta- and steroid delta-isomerase 1)
- hsd3b2 (hydroxy-delta-5-steroid dehydrogenase, 3 beta- and steroid delta-isomerase 2)
- LOC100331467
- lpcat1 (lysophosphatidylcholine acyltransferase 1)
- olah (oleoyl-ACP hydrolase)
- si:ch73-21k16
- srd5a1 (steroid-5-alpha-reductase, alpha polypeptide 1 (3-oxo-5 alpha-steroid delta 4-dehydrogenase alpha 1))
- star (steroidogenic acute regulatory protein)

Set: lipid biosynthetic process (GO:0008610)
